CTCF_WI38_hg19_2 (part 1 of 2)
Homo sapiens, Harmonizome dataset ENCODE Transcription Factor Binding Site Profiles

Set type: transcription factor binding site profile
Association: gene-transcription factor binding site profile associations by binding of transcription factor near transcription start site of gene in cell line
Measurement: transcription factor DNA-binding by ChIP-seq

Genes (4456):
CDKN2B-AS1, RAB27A, ANKRD36B, MED17, CEACAM6, GULP1, SNORD60, PTPRE, FEM1A, KCNG3, UNK, ANKRD18DP, LOC81691, WDR36, JMJD7, DENR, POPDC1-AS1, TBX3, SIX4, GYS1, H3-3A, ARHGEF12, ZNF639, MYC, LOC644838,
PPP5C, BMP1, POFUT3, PSENEN, HES4, TXNL4A, SH2D4A, TMEM158, MAP2K7, FAM47E-STBD1, PCGF5, RALGAPB, DAD1, FCHSD2, MYOG, RHCG, UBFD1, MIR675, EPHB1, GPR108, AGBL3, MCCC1, CAPN1, CREBRF, PCDHB10,
EDN1, PBLD, TAF7, UBE2O, MORC4, RPRML, KIRREL3-AS3, TPT1, FBXW5, FNDC1, ZNF768, SH3RF1, PRKAB2, DUSP7, RBM10, MIR4709, GAB2, PKIG, NR6A1, ITGA2, MIR424, ECHDC2, SNHG7, FLVCR2, WFDC2,
TMEM69, TM7SF3, SAXO4, CCDC144CP, SRSF11, SNORA17B, TSC22D4, LRRC3C, PDE5A, ROBO2, CEMIP, VTA1, SNORA71E, STPG1, RGMB, COX14, HAUS3, ACYP2, FRMPD4, ANKAR, APBA3, SALL4, ABLIM3, SPDL1, ZBBX,
CCDC148, CYB5R1, PRDM8, TYW2, TLX3, MICAL1, C4orf46, IL20, CDC37, HM13, TEC, EEF1A1, TSC22D3, DIP2B, REV1, NDUFAF3, ADRB3, PRSS27, SNAPC4, DLX3, MRPL39, SLC60A2, HES3, MIR449B, CARM1,
HOXA10-HOXA9, DRC12, C3orf36, MCM10, CDRT15P3, PSG6, FBXO34, MAN2A2, GAREM1, TSLIG3C, CHRNA5, SMOC1, RNF152, CSMD3, SEMA5B, RNF24, PTK6, TMTC2, KCNS2, THAP9, TOMM22, CERKL, CCNDBP1, CCDC71L, FUT8,
ADNP, ZDHHC13, STX8, PI4K2B, NT5DC1, HOXA10, GATAD2A, RAB34, FAM32A, NEURL3, PALM3, ZFP91, TLL2, CHEK1, OSGEPL1, TAF1B, DMKN, SYMPK, CCN1, UNC13D, POGLUT2, F3, PCDHGA10, INSYN2B, CFAP61,
SFI1, BTC, DUSP16, FAM89B, CDC34, ZNF638, CD164, SLC7A7, DCTPP1, MIR1322, CDC73, MUC1, C21orf58, SNORA6, MEGF10, CLTA, ANO3, USP47, C16orf86, PNPLA4, ETFRF1, XKR8, DACT3, ZHX1-C8orf76, VPS8,
CYSTM1, MYH10, CCDC184, ISY1, ZNF503-AS2, MAGEL2, MIR521-1, LOH12CR2, NOP53, OR2A14, IPO9, LOC440600, PSMC4, LPIN1, H4C16, MIR601, ELOVL2, CRBN, EXO1, TPR, OSGIN1, H3C7, PPIB, CDC7, TMEM92,
ANAPC10, SWAP70, TCF3, PEX26, SLC25A10, CPE, MTX1, LMCD1, GNPDA2, MIR646HG, STIM2, TPTE2P1, CASTOR3P, HCN2, RAB21, LRRC59, TMEM272, IGFBP6, LRRC71, USP4, ARG2, LOC100287042, TOX4, LINC01465, GDPD5,
PLCB3, FAM194C, AJAP1, TPH2, BPIFA2, WFDC3, SMIM5, PDGFRA, IL12A, MIPEP, FAM66C, SERPINE1, PIN1, NMB, CDKN2A, IL17D, AGBL5, XKR6, TESC, SNAR-E, ARHGAP29, RAD51D, ZFP36L2, TARS2, TMEM200B,
POLR3H, LOC148413, GGTA1P, MELTF-AS1, MYL9, VCL, LRP4, GLI3, NFKBIE, SRM, STK3, ICAM1, BPTF, ANKRD50, AZIN1, GAPVD1, TUBGCP2, TRIM8, CCNT1, PXN, BRF2, SETBP1, BTBD17, RBMS3, TAF10,
HAX1, STT3B, TGFB3, DENND6B, NCEH1, ANKRD2, RALBP1, SHB, EXTL3, CA14, ARHGAP42, ADGRG3, LRRN3, P4HA2, ABCD4, GPRC5A, CXCL3, AMIGO2, TLN2, DISP3, CFAP418, ZNF692, CAMLG, BICD2, EOMES,
HECTD1, DECR1, RAPGEF3, IRAK4, SMPX, CXADR, MYH7B, H2BC9, KAT2B, FGF8, ANGPTL2, MED13L, LOC100630918, WNT9A, RELCH, B4GALNT1, VPS35L, ZNF487, RABGGTA, ACBD3, CMSS1, ZDHHC22, PCBP2, ZNF697, LOC728084,
PLAUR, DNAAF3, TMCO6, VPS35, ZNF578, CSNK1G1, MIR4712, PSD3, CCDC9B, KLHL18, CCDC66, LOC100133315, LRRC8C-DT, KMT2E, THAP5, GON7, STX16-NPEPL1, SERF2-C15ORF63, VPS36, ANGPTL5, GOLIM4, LOC284632, CPZ, RIN1, SETD2,
NFS1, ZNF134, UTP6, HS3ST3B1, MARCKSL1, LINC00460, DDX50, GIPC3, MIR17HG, SPR, PREB, GLYATL1, MGC12916, SLC7A6, RPRM, PYROXD1, EIF4EBP1, UBE2Q2P1, STRA8, TDRD3, CYB561D1, GATAD1, LOC256880, TPMT, COPS4,
DDX46, RBCK1, ARPC1A, ME2, SCRN2, RBM17, PCP4, MIR3189, ARMC6, RND2, ATL2, CCNT2, CEACAM5, PUDP, NKX2-1, GABRB1, ANXA11, RPL36A, PGAP4, ZNF555, SCN8A, LRFN2, ALG5, RGS10, MTDH,
UST, ORC6, EEF2K, PABIR1, LRRN4CL, NCAPD2, CARINH, FJX1, TFG, NOXA1, BRD4, EHD1, RAX, RPS15, PTPRF, FAM171B, FBXL13, MIR614, SEMA4C, ATP6V0D1, NDST3, SOCS2, SLC44A3, CHGB, PRPF40B,
STXBP4, MORF4L2, SNX19, C1orf174, TMTC4, HAUS7, SLC28A2, DDAH2, LCN2, LOC284837, UNKL, RAC3, LINC01600, MIR22, WDR41, HPCA, ARMCX6, FERMT3, KCTD11, GPR62, CABLES2, NHS, ITLN2, MIER1, NBPF7P,
DDX5, BOLA3-DT, MLLT10P1, EML3, RNASE7, PDSS2, NID2, ITGA1, MIR4678, NPHP3-AS1, ZNF583, STBD1, EGR1, FZD5, JADE3, HSPH1, ZEB2-AS1, OSBPL6, ATP2B4, NFYA, CLCN2, SETDB2, POC1B, SNAR-G1, PRR23B,
TMBIM6, C3orf49, SYCE3, MIR4739, TPD52L2, HUS1, LIN54, MST1P2, EIF3J, KCTD8, MFSD8, EIF2S3, PRRC2C, GRIN2C, CREG2, TAS1R1, DDX18, MGAT2, BEST4, TCN2, PCNT, EEF2, BMP4, PGAM1, LOC648691,
TRIM47, MYO1D, AGMAT, ELMOD2, MZT2B, CENPN, ACHE, EI24, LMBRD1, LINC00466, MAP3K4, IRF9, TMEM39B, CENPO, SCNN1G, MIR589, RIPK4, SNORD83A, GGT7, UCKL1, HERC5, PMVK, TOR4A, GGACT, GSTA4,
MIR19A, COIL, COPS5, LOC100505478, GUSBP1, VIT, GTPBP10, IGBP1, PTH2, TMC5, H2BC8, SLC25A45, ANXA2R, STOML1, DPH1, AFMID, PTPN9, OR2C1, LOC729609, APBA1, SLC35B4, TRMO, SOAT1, LETMD1, DUSP23,
PPP1R42, IQGAP2, CDCA8, FGF2, ADAMTS1, CLTB, B3GALNT2, JMJD8, TERC, FGF7, ERMN, PFDN2, HYCC1, KIZ, NUDCD3, PKN3, CALM2, PIGN, ENDOG, C1orf50, YJU2, NOB1, SEC24B, NAPB, KDM1A,
MAPKBP1, RBM39, ABHD8, SNX2, SAA3P, PABPC4, XPNPEP3, ISCU, GGA1, TRAF6, TRPC3, SLC9A1, SLC18B1, NKIRAS1, TIFA, SCARNA16, KDM1B, NDUFB7, FBXO17, OPA1, POLR2D, CCN3, DUSP18, CXorf58, SLC25A21,
KCTD15, GSE1, TPGS2, FLNB, PTPN18, MCM3AP-AS1, QPCTL, ZFTA, CEP120, PLEKHB2, CMAHP, SERHL2, SNHG20, LOC283299, LRRC8C, BCL2, LRP11, IBA57, UCHL3, MARCHF9, SPACDR, FAM221A, FMO5, RNU5E-1, CFAP68,
LOC100192426, SQOR, GDPD3, GLIPR1L1, ANKRD39, FLOT2, AP5M1, FRMD5, BCO2, SUPT6H, SEMA3F, CKB, TM2D3, SNORA7A, ABHD17C, GEMIN4, PEX7, THUMPD1, NTRK2, CLIP1, ARID4B, RBIS, COL1A2, BLOC1S3, PSMD9,
PXYLP1, SUN5, TOX, MRPL58, MIR3130-2, TP53, CACNA1S, SLC27A2, AADAT, RTN4RL2, PRSS48, ZNF76, PCDH1, SUOX, CXCL12, ZNF568, PDS5B, AIPL1, EIF2D, PSMD1, EFNB2, RASD1, GALNT10, BATF3, ST8SIA1,
ACTR1B, FRAT2, SCAF11, ZNF611, ZNF559, LOC100505666, SLC25A23, CST9, PIR, MIR4672, PCNP, IFT38, HCN1, MAN1C1, ZNF442, CNKSR3, TFAM, TNNT2, RILP, ECE2, INKA2, MIR1908, DDX55, TMEM50B, CRK,
INTS15, NME3, KCNC1, BDP1, LPXN, ATP7A, TFAP4, VEZT, CRCP, DNAAF9, UBE2T, EXOSC6, GDF1, CLUL1, TMOD1, UMODL1-AS1, RNF43, USP3, PBXIP1, PAGR1, SNW1, GNAI1, CDH11, ADIPOQ, MAFG,
ZXDC, MIR449A, YDJC, BICDL3P, PPIH, ZFAND4, RGCC, ZNF592, DEFB121, ZGRF1, COL26A1, NPC1, NUDT1, COL1A1, STIM1, RMDN1, LOC100268168, GLIS2, TMX4, ABCA1, TRABD2A, PVRIG, MAPK1IP1L, CDH4, TULP3,
SLITRK5, ZNF266, TCEA2, NIPBL, MEGF11, ZC3H13, CDK9, SLTM, COQ10A, CAVIN3, CRKL, SNX17, MAP4K4, SLC67A2, TRIM13, MIR759, LOC100288181, CDK5RAP3, TCAF1, USP42, PSG4, PCDHB13, ABTB2, LXN, SMAGP,
GFER, PSMB8, CENPL, NAA50, FHIP2A, NDUFB10, KCNH4, STEAP2, DPYSL5, HAPLN1, STK4, SEMA5A, FAM171A1, MATN2, ANKRD30BL, RNF139, AVPR1A, RGMA, NEK7, GPR68, MYBL1, MIR18A, NUDT17, MYO19, SNORA80B,
SGSM3, SPHK2, KDM3B, BOD1L1, RAB3IP, ERCC5, TAF15, RBM22, FDX1, TMEM74B, PANK2, KLF1, DNPEP, UBAC2, COL5A1, HCRTR1, PCDHGB1, NPHP3-ACAD11, LOC730668, ERBIN, GYG1, TRIM65, SRSF4, LOC63930, ADAM12,
KRI1, TMEM170A, EIF2B5, KAT5, MIR4757, RBM8A, SPEF2, ADRA1B, MIR138-1, FRA10AC1, TTC5, HIP1R, TLR5, DOCK9, SYNM, DMAC2L, ACAD11, MIR1915HG, PNPLA7, SEC61A2, CLOCK, SFXN2, MAP6D1, NEGR1, SPRY1,
ABHD3, CORIN, PPP1R14A, S100A1, TMEM109, MARCKS, CHAC2, TAF1C, DAAM1, ATP6V0CP3, SMS, POPDC1, DNTTIP1, LINC00482, FGFBP2, PSORS1C2, POU2F2, SBDSP1, PCDHGB5, PCDHGA2, SPRY4, BZW1, PRPF6, FUCA1, APBB2,
RTP3, IGF2BP2, GJC3, BRD3OS, SFN, SH3BGRL3, ATP6V1G2, CCDC7, CACNB3, ZNF256, RAB5IF, TRIO, SGPP1, ZFP64, CNEP1R1, ZNRD2, LHFPL7, SMYD3, NOP14, PPP2CB, TSPAN15, CIMIP5, SCAND1, MIR4505, POLR2H,
LOXL1, SLC35G2, ZEB2, RELT, PCDHA9, FAM167A, NCKIPSD, MERTK, RNF146, SYNGAP1, PXK, USO1, MYOF, PCNA, TANGO6, ITGBL1, FARP1, AQR, RNF224, UBALD1, TCHP, STAU2, UGP2, DKKL1, CRYZ,
ODR4, PALS1, SYNRG, GATA3, MIR124-3, CTTNBP2NL, CBX6, LOC100130093, BCAS4, AFDN, KRTAP5-5, PCNX1, IFI6, ZNF703, ABHD14B, GRIN2A, FES, FAR1, ATN1, TMEM267, SLC16A11, IL27, TRIM5, LOC439994, GRPR,
CYREN, PRDM1, IFFO1, EVC2, HIF1AN, ADAM17, BAG2, DDX60, KLHL8, PHLPP1, FBXO6, ALKBH8, BECN1, ARSK, BLID, ENC1, PSMD6, UPK2, MIR663B, MIR7-2, MKNK2, ARHGEF16, ERI2, LINC02210, RPL10,
SEMA6B, SAMD10, C11orf71, INSIG2, PIK3R2, ARRB2, GPBP1L1, ZC3H7B, ADORA1, DLL3, FBXO4, TIPE2, FGF18, TRRAP, GPR3, POLM, ARHGDIA, TAF3, XTBD1, VKORC1, SNX16, NFIL3, CASD1, ITGB3, SEPTIN7,
SCARNA20, AGRN, DZIP1L, LOC283194, TMBIM4, REL, FNDC8, MIR3185, POM121L2, VCP, TJP1, PSMG2, CCPG1, WDR6, ADAMTSL5, SOD3, NHSL3, TOMM5, LSS, DYNLL1, ZNF180, CGB1, HACL1, SEPTIN4, KLC3,
BEND3, C1RL-AS1, PAX2, SNRPD1, PLK2, FGD6, PIK3R1, IL27RA, GREB1, FEM1B, KIFC3, ATOSB, STK11, TRAPPC6A, PCDHGB3, LOC100288778, PPP6C, LZTS2, BRWD1-AS1, STARD10, SH2D5, SPAG1, FAM162A, ZNHIT6, MIR4472-2,
ZNF808, EPHA6, CNN3, HDAC5, CHD1L, FOXD2, TIMCC, MRPL42, ZNF75D, ZHX2, PPARD, CDR2L, RRAGA, IPO7, MIR567, PYM1, TTLL12, BCS1L, DDX20, MIR152, ZFYVE9, C9orf163, MTERF1, COBLL1, APAF1,
LUC7L2, MIR4500HG, KCNQ5, ZSCAN29, TGM5, TEAD2, RALGAPA1, SLC13A5, RHOJ, USP53, RAI14, LYSMD3, SLC25A1, STX16, CAPN7, NCKAP1, CPT1C, ATP8B2, MESP1, ZNF440, SPIDR, PAX9, ADSS1, CT45A1, NTAQ1,
ZCCHC18, AIRIM, NAE1, CELF5, RPL9, SNRPD2, FNDC3B, OPTN, LZTR1, SLC23A3, SFMBT1, KCNN2, ATXN1, SVIL, RABAC1, SLC25A19, PTBP1, PRPF18, NCOA4, SCGB1C1, HSD17B10, ODAD4, LINC03040, MYO1F, LOC284950,
ZSCAN2, TMEM64, PPM1F, RELL2, C1RL, N4BP2L2, AGBL2, ABCA17P, KMT5B, ENOX1, RNF144A, SLC26A5, POMT2, FKBP3, NCAM2, CAV1, EVC, TLCD4-RWDD3, LHFPL6, PRKCQ, RNF217-AS1, LTBP1, PWWP2B, RBM15B, CCT2,
GORASP2, LYRM9, KIF26A, SPATA2L, VSTM2B, GCLM, ADAMTS12, GINM1, MRPL30, RNF150, MIR129-1, PDGFRB, UBR7, RASL11A, HDDC3, RASGRP1, BTN2A3P, RSPO2, ANKRD20A3P, DOCK5, NRN1L, ESRRA, ZYG11A, PDLIM1, GDF15,
CCND1, SPG11, PAG1, WARS1, CAPRIN2, PIGV, KNOP1, CDK17, ENKD1, LINGO1, GLI1, CELSR3, SDHA, NOL9, CNNM4, KIFC2, RREB1, INPP5A, RBM28, DDX3X, PDZD9, KIF9, SNORA17A, MTHFD2, SYS1-DBNDD2,
ZNF251, GOLT1A, SCNN1A, FLJ36000, MAPK9, RPL26L1, MNAT1, MIR3648-1, FXR2, BBS5, NADK2, MIR1245B, RHOT1, ZFP62, ATP5MJ, RPGR, RRP8, LTB4R2, DTL, ANKRD44, BPI, TNFRSF10D, FIS1, GAS2L1, RPS4X,
UBR2, TRAPPC14, MIR3130-1, COXFA4L3, LOC642236, PRPH, NCOA3, MCC, LOC284080, ITGA6, FXYD3, FECH, MPP2, AAMDC, TOMM40L, TMEM44, ATAD1, SRPK3, CBL, UNC45A, MIF4GD, ZNF319, ADPGK, MAFG-AS1, AP4E1,
MIR3128, MIR3678, GCLC, LOC100133286, CNNM3, PPP3R1, ARHGEF17, USP15, LOC100507577, PPP1R3B, METTL25, GAS1, MATCAP1, ZNF502, LARP7, RPP40, CCDC50, INAVA, SNAPC5, ERBB3, CATSPERD, SLFN12, MINAR1, MEAF6, ATXN7L3B,
INTS7, PPP1R3E, KCNJ2, HOOK2, IL1RAP, CDKL4, ADAMTS15, TCEAL1, GBX1, LSMEM1, HNRNPLL, GADD45A, UBXN4, COX11, VBP1, C15orf40, SNORD124, CARNMT1, H2AX, BRWD1, DNAJB2, GOSR1, MIR3687-1, TELO2, SKIC3,
CFAP276, SEMA6A, RPL28, P2RY11, RTN4RL1, GDPGP1, ZC3H12C, CNPPD1, SLC12A2, EGR3, PCCB, H2BC26, SLC43A2, TCAM1P, EPB41L4B, CASP9, ZSCAN10, PCDHA4, NECAP2, ADAMTS8, NUP210P1, HEATR3, BAK1, ARMC5, TARBP2,
YTHDF2, CCDC85B, HBP1, UBE2E3, MEGF8, MIS18BP1, HTR1B, CASP6, TXNDC9, SLC2A4, GPX8, ITFG2, ZBTB45, ANAPC2, UBQLN4, LOC730102, EEIG2, GTF2H2C, PARP1, NID1, SMIM12, POC1B-GALNT4, DNAJC16, RIMS1, CPSF1,
COLCA1, ABCB10, TOMM6, TRAM1, ING5, PCDHB7, PIGC, FLRT3, ASIC1, CDK14, PLEKHA8P1, COMTD1, ITGA3, MARK2, KLHL22, ESRP1, FXN, LOC100507600, IRGM, H3P6, NRF1, PPP6R2, PPFIBP2, AFDN-DT, LCN8,
MIR4322, MRPL23, HFM1, TUBBP5, TRAF7, NPBWR1, NEDD4, PPIL4, AHCYL1, MPLKIP, ANTKMT, RADIL, C1orf52, LRRC49, LOC642852, MAGIX, SPSB2, ISG20, ELP6, CENPB, NGFR, DDX42, BICRA, RARS1, DCXR,
NOL7, LRRC36, TMPO, HSD17B14, DRD3, APOA1, PPIF, ATP5MC3, MAFB, PCDHA8, TPBG, TONSL, FAM199X, SLC25A17, IKZF2, IFFO2, STK25, C1orf56, MIR3939, KLLN, BCL6B, RRAS2, CFAP221, CEP43, ULBP1,
SMTNL2, TMED3, RPL18, MAFA, ANKRD52, STING1, SCAMP1, FIGLA, ISLR2, H2AC21, ZNF582, SMIM29, DGAT1, ADIRF, SNORA13, DEK, SLC5A5, SATB2, HMG20A, RPSA, ALMS1, PDS5A, CHP1, NRG2, SELENOM,
LIMD1, BMPR1B, ELOVL4, PPP1R9B, SAPCD2, CCN2, DCAF5, PPOX, LOC391322, MIR4434, TMPRSS9, FLJ33534, CHST13, DNAAF2, GPR156, MORN5, PTPRK, LHX8, SSX2IP, YARS2, SUDS3, ORC4, VPS37D, SLC1A4, KHK,
C11orf86, BACC1, SNORD139, SCUBE2, COQ10B, LIN9, GRIK4, TMBIM1, ZNF7, KIRREL1, PSEN2, PHLDA2, KLHDC10, NPTXR, MIR4647, MAGEB2, CCDC142, GCH1, MORC2-AS1, KGD4, DNAH7, MED7, RBL1, MIR4323, C18orf54,
KCTD19, DNAJC11, ARID5A, PUS7L, ATMIN, KIAA0513, CDS2, INSL6, SPATA24, SCO2, LRIG2, CRH, RUSC1-AS1, ZFP14, SMIM13, ZNF544, KIF13A, RRP9, KLK10, ESCO1, ATP5F1D, NETO2, ACADVL, MYRF, GLIPR1L2,
QDPR, C1S, CSHL1, CATIP, OSBPL3, MELTF, MICAL3, PAQR4, LPIN3, SLC14A1, ZNF821, ENPP1, ALG1L1P, ESS2, ATG16L2, MIDEAS, TYW1B, DDAH1, BCAR3, MIR1915, DPY19L4, FSIP2, CBX4, FMN2, EHD3,
JAG2, ZNF250, CEP95, TMEM51-AS1, RTL9, MTRES1, NHEJ1, LAMB1, NECTIN2, MYSM1, KIF27, HIRA, RNU4ATAC, HMGCR, NGDN, PDGFD, STUM, LSM11, ARL2, CSDE1, ALG9, MIR3960, ALG11, NELFA, LOC285626,
PDE4A, ITGA10, GALNT18, MIR7-3, CYRIB, RBBP6, LIMD2, C2orf81, CILP, MESP2, ELMO3, FRS2, NXPH4, CPNE8, GLRA1, PNMT, SMTN, ARID2, ANKRD13D, REPS1, MIR3167, SMCO4, NUCB1, CXXC5, RPL5,
CAB39L, LENG1, MRPL54, TAB1, STMP1, SRP54, YJEFN3, IFI35, SETD1A, SEC31B, TRPC4AP, NPY1R, TSPAN6, RSKR, RSAD1, ZNF185, RCOR2, MIR770, ARSI, SCN5A, MIR4645, RPP14, EGFEM1P, PLEKHG4, CDC20B,
C1QL4, DGCR6, FOXA3, AVPI1, FOXS1, TRIM7, MTMR6, COMT, PPIL6, NLE1, KITLG, DCTN1, SERF2, THEM6, RCOR1, PCDHB2, LOC100128164, PDGFRL, TOR2A, ZNF503, CREB3L2, MB, SUGP2, ZNF34, SLC32A1,
CCDC73, NOG, SYT12, USP27X, MYO15B, GPR137C, ZNF219, MUCL1, GGNBP1, TYW3, EXOSC3, ADA2, FSD1L, CIB1, ACBD5, CISH, TYRO3, C11orf16, CA11, PLXDC1, LRRTM3, ATP8B3, DESI2, KIFBP, MARK2P9,
SEMA3G, UBR1, TBX6, CBR4, TNFSF12, DARS2, CIB2, RNF215, PARL, PCDHGA6, BLM, PSG9, SPRED1, OXR1, ZBTB34, POLR1D, PCDHGB7, HPX, NECTIN1, MRPS28, VWCE, TMEM131L, LPCAT3, PREP, PEAK1,
COPRS, NIP7, BTD, C3orf18, TRAPPC12, ALKBH2, RHOG, SLC9A8, SIGLECL1, DECR2, BHLHE40, STX10, ZNF142, WNT2B, NFKBIA, OR4S1, AP3M1, FAM201A, NCOR2, ZNF702P, DCUN1D4, C19orf73, MIR24-1, PTPRU, SDAD1,
SLC26A6, OTOP2, ZNF706, SLIRP-OT1, TTLL3, MSI1, CBLN2, RPLP0, FBXL14, MINDY2, MTMR3, SHTN1, WDR19, NME2, LOC100130700, THBS1, H2AZ1, RRP1, CNPY1, ABR, ORC2, STAG2, ZNF584, GPR146, CPNE4,
PRMT1, BTBD10, MAZ, ABTB3, UBE2L6, PHETA2, FAM225A, CCDC124, PODN, CD160, NDUFB9, FANK1, RNF216P1, TPGS1, SVIP, LINC00475, NEU1, GRN, CALCB, PRKCSH, FAT4, MIR126, DLX2, GCHFR, KCNJ5,
CDC42EP1, RPL39L, CCDC38, LRRC37A3, AZGP1P1, RAN, IGFBP3, RBM38, KCNJ11, NDUFAF4, COL14A1, TMEM116, ST6GALNAC4, TEX26, ZNF14, LAMC1, MMP16, FIGN, CLCNKB, KHDC1, ZNF25, SLC36A1, ATP5ME, NT5C1A, RAB23,
PPP2R2A, SUGT1P3, HS1BP3, MCTP1, ZNF511, TNS1, NPDC1, DKK1, SYTL2, LMOD3, ALDH9A1, ELOF1, ZMYM5, ABCD1, CXorf66, APOBEC3C, HTR3B, SRP9, ADSS2, CHRNE, ATXN7L1, METAP1, HNF1A-AS1, TWF1, REXO1,
CDC50B, C12orf57, CCL27, RAB14, ADAMTS7, H1-1, PHYHD1, FMO4, GFM1, PSMB7, COL16A1, ANKRD19P, DDIT4, RFFL, MBD2, ZNF829, TIMELESS, INIP, NUSAP1, MYOM3, JUN, ABCB8, PABPC1, ZNF540, INCENP,
F5, CDC42BPG, LOC440028, RBM15, H2AC25, SHROOM1, SRXN1, NFATC4, RAD52, TRIR, MTHFS, DRC2, STAT6, LCN10, RASGRP2, GSTZ1, PCDHGA1, THBS3, CEBPE, FXYD5, ATP13A3, MED25, MRPL11, PCDH12, FNDC5,
RNLS, CASP7, SNAPC3, EMP2, CTTNBP2, DNASE1, TNFSF13, FUNDC1, MIR3668, SLC25A5, SF3A2, WFDC9, ADAMTS16, MCIDAS, WARS2, STK32B, CATSPERZ, POLR2B, NME9, BACE1, COPS8, FIBCD1, MIR3529, SELENOS, CLCF1,
BLTP2, SUMO2, ARRDC3, ODAD3, MIR1306, ZNF22, RNU5D-1, SPATA20, PIWIL3, YEATS4, H2BC21, RAP2C, CNTFR, ARL15, TNFAIP8, FXYD7, CEP135, BLVRB, CATSPERG, SNHG11, ANKRD53, DAB2, NCBP2, ALOXE3, DYNC2H1,
JAG1, MGST3, VSIR, TSC2, MYO18A, RPUSD2, ELAPOR1, RPL10A, TNR, SH3GLB2, PKN1, MIR9-1, NXN, BCAM, D2HGDH, ACOT11, MPC1, TMEM106A, METTL17, SLC4A8, LOC727710, MFF, COL9A2, IL36R, U2AF1L4,
SIX5, NTRK1, LIAT1, ZNF425, ABHD18, SH2D2A, AGO2, EPHA2, GSTT1, TUBGCP4, LOC284009, PRMT2IP, LINC02870, LOC145783, SLC25A37, LINC01011, ASTL, STRA13, TRAM2, MIR762, P3H4, GH1, MIR3913-1, GAS6, DHX34,
PRND, KCTD18, MIR92B, NOL11, RFK, ZNF701, ELFN2, TK2, ITPRID2, CREB3L1, KMT2D, UTP23, MIR17, GPATCH2, RPS19, DKK2, PLOD2, ZNHIT2, CPNE7, NSMCE4A, ZNF576, LCORL, PHKA2, PRMT5, LEO1,
NRARP, CYP27B1, CYB5R4, TGFB1, POU6F1, MIR33B, KCNA2, WWTR1-AS1, BORCS5, SLC2A13, ATAD2B, MYO1B, PCOTH, VCF2, UBAP2L, USP22, MS4A6E, GDNF, ZNF700, AFTPH, ELL2, PEX2, WASF1, REX1BD, NDUFB11,
PSG1, GPR160, HAO2, ZNF559-ZNF177, VIPAS39, AGO1, PRICKLE2, CECR7, MARS2, LOC100130987, NR0B1, CFAP77, CYP26C1, SERPINE2, SLC12A9, MIR4652, HSD17B11, BDH2, SMPD2, SH3BP5L, EXOG, HARBI1, A2ML1, CEP170, FBLN1,
LMTK2, STX1B, TUBB6, PDLIM7, ADPRM, H1-10, MIR3614, NME1-NME2, TMT1B, BNIP1, PHF7, BANP, PRSS30P, FSHR, PTPN13, BAZ1A, CCR1, TRAPPC2L, CCDC87, CD300LG, ADAM15, GRWD1, SOCS1, CCBE1, HGFAC,
CDKN2C, CDC42EP2, NPTX1, PEAR1, SSTR1, WDR3, ZRANB2, INO80D, NRP1, MYOD1, MIR663A, NOL4L, EIF3F, MAN2C1, IGSF11, ARHGAP22, NFU1, ACER3, RNF135, EPHA4, MIR564, COL13A1, PTPRM, SUMF2, TMEM230,
CLU, WDR25, VAV2, FGFR4, MED23, NUDT3, OPN5, GH2, RPS14, CNTNAP1, ZFAND5, RASSF5, SUGCT, SLC26A2, RPS7P5, P4HA3, ARF5, SDF2L1, ARMC10, SYS1, AARS2, BTG1, SLC39A8, CHCHD10, P2RY2,
MIR1245A, CASKIN2, SLIT3, GRM8, PSG10P, ARPC3, RETREG2, MIR4683, MAT2A, FRS3, ACTL10, OLFML3, PDK2, ZDHHC8BP, HAPLN3, ANKRD36, MAP4K3, PDGFC, MIR1226, RPIA, ATXN3, MYEOV, ICA1L, NXPH3, CARD9,
POFUT1, PPFIBP1, ATG16L1, VNN1, NMT2, ZFX, ENTPD7, EFR3B, HSPA4L, LURAP1L, CCDC97, LOC440700, SPHK1, TLE1, CHMP5, THRAP3, ZNF383, SIPA1, TNS4, PCDHB8, HCG11, MAPT, NDUFV1, CASP2, CSNK1A1,
MTMR4, LRIF1, MIR615, EPB41L4A, VSTM2L, LINC02875, SCN3A, PPP2CA, PRKAA1, FLRT2, TMEM102, CASP10, USP2, FAM171A2, NYAP1, ZFP91-CNTF, ZEB1-AS1, CALHM5, STXBP3, CRELD1, MIR4443, GPN3, SNORA71D, ASAP2, SNORD54
